Organism: Homo sapiens
Source: Harmonizome dataset GO Biological Process Annotations
Set type: biological process
Association: gene-biological process associations from curated gene annotations
Measurement: association by literature curation

Genes (13):
ABCD2, AKT2, C1QTNF2, CPT1A, FABP1, IRS1, IRS2, MLYCD, PLIN5, PPARA, PPARG, PPARGC1A, TWIST1

Set: positive regulation of fatty acid oxidation
Any process that activates or increases the frequency, rate or extent of fatty acid oxidation. (Gene Ontology, GO_0046321)
Link: http://amigo.geneontology.org/amigo/term/GO:0046321
